GABA aminotransaminase deficiency
Homo sapiens, GenCC gene-disease validity submissions

Identifier: MONDO:0013166

Genes (1):
- ABAT (4-aminobutyrate aminotransferase): moderate (autosomal recessive, Ambry Genetics); strong (autosomal recessive, Labcorp Genetics (formerly Invitae)) PMID:9746906 PMID:10407778; supportive (autosomal recessive, Orphanet) PMID:9746906 PMID:10407778; definitive (autosomal recessive, G2P) PMID:27376954 PMID:27903293; 1 more
